# galactokinase activity

Organism: Dictyostelium discoideum
Source: Gene Ontology annotations
Aspect: molecular function
Evidence codes: IBA biological aspect of ancestor; IEA electronic annotation; ISS sequence or structural similarity

Catalysis of the reaction: D-galactose + ATP = alpha-D-galactose 1-phosphate + ADP + 2 H+.

Genes annotated directly (2):
- DDB_G0293982 (hypothetical protein): enables, IBA
- galK (hypothetical protein): enables, IEA; ISS; IBA

Identifier: GO:0004335
Parent terms: is a phosphotransferase activity, alcohol group as acceptor; is a carbohydrate kinase activity
